Relations of Homo sapiens LPAR4 in curated interaction databases, through Pathway Commons

LPAR4 interacts with ACAD10 (IntAct/BioGRID) [PMID 28514442, 33961781]; ARFGEF3 (IntAct/BioGRID) [PMID 28514442, 33961781]; ARHGEF40 (IntAct/BioGRID) [PMID 28514442, 33961781]; ATL3 (IntAct/BioGRID) [PMID 28514442, 33961781]; ATM (IntAct/BioGRID) [PMID 28514442, 33961781]; ATP2B2 (IntAct/BioGRID) [PMID 28514442, 33961781]; ATP6V1H (BioGRID) [PMID 33961781]; BAG3 (BioGRID) [PMID 23824909]; BCL6 (IntAct/BioGRID) [PMID 16147992]; BDH1 (IntAct/BioGRID) [PMID 28514442]; BTAF1 (IntAct/BioGRID) [PMID 28514442, 33961781]; CAND2 (IntAct/BioGRID) [PMID 28514442, 33961781]; CAV1 (IntAct/BioGRID) [PMID 28514442, 33961781]; DNAJC19 (IntAct/BioGRID) [PMID 28514442]; EFR3A (IntAct/BioGRID) [PMID 28514442, 33961781]; FANCD2 (IntAct/BioGRID) [PMID 28514442]; FASTKD1 (IntAct/BioGRID) [PMID 28514442, 33961781]; LMBRD2 (IntAct/BioGRID) [PMID 28514442, 33961781]; MTX1 (IntAct/BioGRID) [PMID 28514442, 33961781]; NLRX1 (IntAct/BioGRID) [PMID 28514442, 33961781]; PDS5A (IntAct/BioGRID) [PMID 28514442]; PDS5B (IntAct/BioGRID) [PMID 28514442, 33961781]; POTEF (IntAct/BioGRID) [PMID 28514442, 33961781]; PPP2R5E (IntAct/BioGRID) [PMID 28514442, 33961781]; PPTC7 (IntAct/BioGRID) [PMID 28514442, 33961781].
LPAR4 interacts with PRKDC (IntAct/BioGRID) [PMID 28514442]; RNASEL (IntAct/BioGRID) [PMID 28514442, 33961781]; RTCA (IntAct/BioGRID) [PMID 28514442]; SLC25A35 (IntAct/BioGRID) [PMID 28514442, 33961781]; SPG7 (IntAct/BioGRID) [PMID 28514442, 33961781]; TAMM41 (IntAct/BioGRID) [PMID 28514442, 33961781]; TTK (IntAct/BioGRID) [PMID 28514442, 33961781]; TUBB3 (BioGRID) [PMID 33961781]; TUBB8 (IntAct/BioGRID) [PMID 28514442]; XPO1 (IntAct/BioGRID) [PMID 28514442].